GO term: vesicle membrane
Species: Schizosaccharomyces pombe
Database: Gene Ontology annotations
Description: The lipid bilayer surrounding any membrane-bounded vesicle in the cell.
Identifier: GO:0012506
Parent terms: is a organelle membrane; part of vesicle
Child terms with annotated genes: cytoplasmic vesicle membrane (107)
Aspect: cellular component
Evidence codes: EXP inferred from experiment; IBA biological aspect of ancestor

Genes annotated directly (2):
- ubx4 (UBX domain protein Ubx4): is active in, IBA
- hva22 (ER membrane organization protein, HVA22/TB2/DP1 family protein): is active in, EXP PMID:37553386

Further genes annotated to more specific terms (107):
- vti1 (SNARE protein Vti1)
- ent1 (epsin)
- atg1803 (WD repeat-containing protein Atg1803)
- ret2 (coatomer delta subunit Ret2)
- apm4 (AP-2 adaptor complex subunit Apm4)
- apm3 (AP-3 adaptor complex subunit Apm3)
- apl5 (AP-3 adaptor complex subunit Apl5)
- hse1 (ESCRT-0 subunit protein HSE1)
- chc1 (clathrin heavy chain Chc1)
- pan1 (actin cortical patch component protein PanI)
- sec21 (coatomer gamma subunit Sec21)
- vps38 (phophatidylinositol 3-kinase complex subunit Vps38)
- aut12 (autophagy associated protein Aut12)
- vps5 (retromer complex subunit Vps5)
- pxa1 (PXA domain protein Pxa1)
- vac14 (phosphatidylinositol synthesis protein)
- shd1 (Sla1 family protein Shd1)
- sec2302 (COPII cargo receptor subunit Sec23b)
- snx3 (sorting nexin Snx3)
- vps32 (ESCRT-III subunit protein Vps32)
- sec71 (Sec7 domain-containing protein sec71)
- sst4 (ESCRT 0 complex subunit sst4)
- cnt6 (centaurin ADOP ribosylation factor GTPase-activating protein)
- pib1 (ubiquitin-protein ligase E/phosphatidylinositol(3)-phosphate binding protein)
- sec22 (SNARE protein Sec22)
- vps1302 (lipid transfer protein)
- vps28 (ESCRT-I subunit protein VPS28)
- fab1 (1-phosphatidylinositol-3-phosphate 5-kinase Fab1)
- sec27 (coatomer beta' subunit protein)
- sec72 (Sec7 domain-containing protein sec72)
- SPOM_SPBC19C7.11 (ClC chloride channel)
- sec24 (coincidence detector Sec24/Sfb2 subunit)
- SPOM_SPBC887.02 (ClC chloride channel)
- did4 (ESCRT-III subunit protein DID4)
- sar1 (Arf family GTPase SAR1)
- rav1 (RAVE complex subunit Rav1)
- did2 (ESCRT III complex subunit Did2)
- vps36 (ESCRT-II subunit protein VPS36)
- mvp1 (sorting nexin Mvp1)
- pep7 (FYVE tethering component Pep7)
- atg1801 (WD repeat-containing protein Atg1801)
- vps68 (sorting protein Vps68)
- atg20 (sorting nexin Atg20)
- snx41 (sorting nexin Snx41)
- aps3 (AP-3 adaptor complex subunit Aps3)
- ent3 (ENTH/VHS domain-containing protein Ent3)
- sec26 (coatomer beta subunit Sec26)
- vps1301 (lipid transfer protein)
- sst6 (ESCRT I complex subunit Vps23)
- psd3 (phosphatidylserine decarboxylase Psd3)
- sec16 (multidomain vesicle coat component Sec16)
- atg9 (autophagy-associated protein Atg9)
- bos1 (SNARE protein Bos1)
- SPOM_SPAC23D3.13C (guanyl-nucleotide exchange factor)
- apl2 (AP-1 adaptor complex beta subunit Apl2)
- apl1 (AP-2 adaptor complex subunit Apl1)
- pep12 (SNARE Pep12)
- apl6 (AP-3 adaptor complex subunit Apl6)
- sec28 (coatomer epsilon subunit protein)
- vps20 (ESCRT-III subunit protein VPS20)
- uso1 (ER to Golgi tether Uso1)
- tlg1 (SNARE protein Tgl1)
- sec31 (COPII-coated vesicle-associated protein Sec31)
- sec231 (COPII cargo receptor subunit Sec23a)
- ryh1 (Rab family GTPase Ryh1)
- vps25 (ESCRT-II subunit protein VPS25)
- ypt5 (GTPase Ypt5)
- SPOM_SPBC1709.03 (uncharacterized protein)
- vps54 (GARP complex subunit Vps54)
- ret3 (coatomer zeta subunit protein)
- vps4 (AAA family ATPase Vps4)
- aps2 (AP-2 adaptor complex subunit Aps2)
- ypt3 (Rab11 family GTPase Ypt3)
- vps51 (GARP complex subunit Vps51)
- apm1 (AP-1 complex subunit mu)
- emp70 (EMP70 family endosomal transport protein Emp70)
- apl3 (AP-2 adaptor complex subunit Alp3)
- lcb4 (sphinganine kinase)
- vps24 (ESCRT-III subunit protein VPS24)
- vps60 (sorting protein Vps60)
- sec13 (GATOR2-SEACAT complex/COPII-coated vesicle component/nuclear pore outer ring WD repeat protein Sec13)
- akr1 (palmitoyltransferase Akr1)
- apl4 (AP-1 complex subunit gamma)
- mrl1 (cation-dependent mannose-6-phosphate cargo receptor)
- sfb3 (COPII-coated vesicle-associated protein Sfb3)
- end3 (actin cortical patch component End3)
- clc1 (clathrin light chain Clc1)
- vma21 (vacuolar H+-ATPase assembly protein Vma21)
- vta1 (Vts1 family protein)
- vps55 (protein Vps55)
- neo1 (flippase Neo1)
- dnf1 (P-type ATPase)
- cnt5 (centaurin Cnt5)
- vps53 (GARP complex subunit Vps53)
- atg6 (beclin family protein)
- cop1 (coatomer alpha subunit protein)
- tlg2 (SNARE protein Tlg2)
- atg15 (autophagy-associated lipase Atg15)
- sec74 (guanyl-nucleotide exchange factor Sec74)
- fsv1 (SNARE Stx8)
- atg24 (autophagy associated protein Atg24)
- vas2 (AP-1 complex subunit sigma)
- dot2 (ESCRT-II subunit protein Dot2)
- gid4 (Vid24 family vesicle protein)
- pps1 (CDP-diacylglycerol-serine O-phosphatidyltransferase Pps1)
- vrg4 (GDP-mannose transporter Vrg4)
- cmp7 (ESCRT III complex subunit)
